glomerulosclerosis
Mus musculus, Mouse Genome Informatics, Mammalian Phenotype annotations of single-gene genotypes

hyaline deposits or scarring within the renal glomeruli, often occurring with renal arteriosclerosis or diabetes

Identifier: MP:0005264
Synonyms: glomerular sclerosis
Parent terms: is a cortical renal glomerulopathies

Genes whose perturbation gives this phenotype (70):
- Hprt1 (hypoxanthine phosphoribosyltransferase 1): Hprt1<tm1(Nphs1-CMIP)Dsah>/Hprt1<+> PMID:20484117
- Pdss2 (prenyl (solanesyl) diphosphate synthase, subunit 2): Pdss2<kd>/Pdss2<kd> PMID:23150520; Pdss2<kd>/Pdss2<kd> PMID:16120817
- Itga1 (integrin alpha 1): Itga1<tm1Gdnr>/Itga1<tm1Gdnr> PMID:15277235
- Rtn3 (reticulon 3): Rtn3<tm1Yanr>/Rtn3<tm1Yanr> PMID:35596061
- Wipf1 (WAS/WASL interacting protein family, member 1): Wipf1<tm1Geha>/Wipf1<tm1Geha> PMID:17086554
- Lyn (Lyn proto-oncogene, Src family tyrosine kinase): Lyn<tm1Sor>/Lyn<tm1Sor> PMID:19150426; Lyn<weeb>/Lyn<weeb> PMID:19150426
- Sctr (secretin receptor): Sctr<tm1Bkcc>/Sctr<tm1Bkcc> PMID:17283064
- Pdgfrb (platelet derived growth factor receptor, beta polypeptide): Pdgfrb<tm1Sor>/Pdgfrb<tm5Sor> PMID:11239463
- Os (oligosyndactylism): Os/Os<+> PMID:11733560
- Vegfa (vascular endothelial growth factor A): Vegfa<tm1Pec>/Vegfa<tm1Pec> PMID:12039984
- Rhpn1 (rhophilin, Rho GTPase binding protein 1): Rhpn1<tm1Ktry>/Rhpn1<tm1Ktry> PMID:25071083
- Ret (ret proto-oncogene): Ret<tm11(RET)Jmi>/Ret<tm11(RET)Jmi> PMID:16452504
- Adm (adrenomedullin): Adm<tm1Hku>/Adm<+> PMID:14620929
- Actn4 (actinin alpha 4): Actn4<tm1Mrpk>/Actn4<tm1Mrpk> PMID:12782671
- Nphp1 (nephronophthisis 1 (juvenile) homolog (human)): Nphp1<em1Lisu>/Nphp1<em1Lisu> PMID:34415307
- Fras1 (Fraser extracellular matrix complex subunit 1): Fras1<bl>/Fras1<tm1.2Pjsc> PMID:22730198
- Myo9a (myosin IXa): Myo9a<em1Atuf>/Myo9a<+> PMID:33412162
- Lep (leptin): Lep<ob>/Lep<ob> PMID:20634301
- Lepr (leptin receptor): Lepr<db>/Lepr<db> PMID:20375117; Lepr<db>/Lepr<db> PMID:36863097
- Ren1 (renin 1 structural): Ren1<tm1Tkh>/Ren1<tm1Tkh> PMID:15563565
- Tk1 (thymidine kinase 1): Tk1<tm1Vnd>/Tk1<tm1Vnd> PMID:12559842
- Pik3c2a (phosphatidylinositol-4-phosphate 3-kinase catalytic subunit type 2 alpha): Pik3c2a<Gt(OST288105)Lex>/Pik3c2a<Gt(OST288105)Lex> PMID:20974805
- Nfe2l2 (nuclear factor, erythroid derived 2, like 2): Nfe2l2<tm1Mym>/Nfe2l2<tm1Mym> PMID:11576348
- Gne (glucosamine (UDP-N-acetyl)-2-epimerase/N-acetylmannosamine kinase): Gne<tm1.1Masn>/Gne<tm1.1Masn> PMID:22253810
- Rrm2b (ribonucleotide reductase M2 B (TP53 inducible)): Rrm2b<tm1Ynak>/Rrm2b<tm1Ynak> PMID:12858174
- Gata5 (GATA binding protein 5): Gata5<tm1.2Nemr>/Gata5<tm1.2Nemr> PMID:26617239
- Mpv17 (MpV17 mitochondrial inner membrane protein): Mpv17/Mpv17 PMID:1696177
- Cd151 (CD151 antigen): Cd151<tm1Nki>/Cd151<tm1Nki> PMID:17015618; Cd151<tm1Lka>/Cd151<tm1Lka> PMID:18787104
- Ccni (cyclin I): Ccni<tm1Jro>/Ccni<tm1Jro> PMID:16847066
- Col4a4 (collagen, type IV, alpha 4): Col4a4<m1Btlr>/Col4a4<m1Btlr> PMID:21196518; Col4a4<bwk>/Col4a4<bwk> PMID:24522496; Col4a4<m1H>/Col4a4<m1H> PMID:31892712
- Gas6 (growth arrest specific 6): Gas6<tm1Hiar>/Gas6<tm1Hiar> PMID:12122116
- Col4a5 (collagen, type IV, alpha 5): Col4a5<tm1Yseg>/Y PMID:15153557; Col4a5<em1Keha>/Y PMID:30582011
- Nos3 (nitric oxide synthase 3, endothelial cell): Nos3<tm1Unc>/Nos3<tm1Unc> PMID:17200185
- Lcat (lecithin cholesterol acyltransferase): Lcat<tm1Nsa>/Lcat<tm1Nsa> PMID:11278414
- Lbr (lamin B receptor): Lbr<ic-J>/Lbr<+> PMID:27483354
- Pdgfb (platelet derived growth factor subunit B): Pdgfb<tm3.1Cbet>/Pdgfb<tm3.1Cbet> PMID:12897053
- Gprc5a (G protein-coupled receptor, family C, group 5, member A): Gprc5a<em1Jaap>/Gprc5a<em1Jaap> PMID:29636387
- Wt1 (WT1 transcription factor): Wt1<tm1Vih>/Wt1<+> PMID:15509792; Wt1<tm2Hst>/Wt1<+> PMID:10077614; Wt1<tm1Mlh>/Wt1<+> PMID:18040647; 1 more
- Magi2 (membrane associated guanylate kinase, WW and PDZ domain containing 2): Magi2<tm1Key>/Magi2<tm1Key> PMID:25271328
- Ccr1 (C-C motif chemokine receptor 1): Ccr1<tm1Cge>/Ccr1<tm1Cge> PMID:10587518
- urehr1: urehr1/urehr1 PMID:17264314
- Bcl2 (B cell leukemia/lymphoma 2): Bcl2<tm1Dlo>/Bcl2<tm1Dlo> PMID:9794553
- Crim1 (cysteine rich transmembrane BMP regulator 1): Crim1<Gt(KST264)Byg>/Crim1<Gt(KST264)Byg> PMID:19776720
- Trpv1 (transient receptor potential cation channel, subfamily V, member 1): Trpv1<tm1Jul>/Trpv1<tm1Jul> PMID:19794112
- Cd2ap (CD2-associated protein): Cd2ap<tm1Shaw>/Cd2ap<tm1Shaw> PMID:10514378; Cd2ap<em1Irgu>/Cd2ap<em1Irgu> PMID:30612599
- B4galt1 (UDP-Gal:betaGlcNAc beta 1,4- galactosyltransferase, polypeptide 1): B4galt1<tm1Yiw>/B4galt1<tm1Yiw> PMID:17255313
- Cd1d1 (CD1d1 antigen): Cd1d1<tm1Luc>/Cd1d1<tm1Luc> PMID:12902521
- Tnfrsf13b (tumor necrosis factor receptor superfamily, member 13b): Tnfrsf13b<tm1Vmd>/Tnfrsf13b<tm1Vmd> PMID:12594954
- Golm1 (golgi membrane protein 1): Golm1<Gt(KST273)Byg>/Golm1<Gt(KST273)Byg> PMID:18830387
- Tns1 (tensin 1): Tns1<tm1Efu>/Tns1<tm1Efu> PMID:9087448
- Nphs2 (nephrosis 2, podocin): Nphs2<tm2.1Antc>/Nphs2<tm2.1Antc> PMID:18288100
- Mafb (MAF bZIP transcription factor B): Mafb<em1Staka>/Mafb<em1Staka> PMID:30369533
- Umod (uromodulin): Umod<tm1.1Rvt>/Umod<tm1.1Rvt> PMID:28325753
- Gt(ROSA)26Sor (gene trap ROSA 26, Philippe Soriano): Gt(ROSA)26Sor<tm3(tetO-Mir193)Arte>/Gt(ROSA)26Sor<+> PMID:23502960; Gt(ROSA)26Sor<tm3(tetO-Mir193)Arte>/Gt(ROSA)26Sor<tm3(tetO-Mir193)Arte> PMID:23502960
- Arhgdia (Rho GDP dissociation inhibitor alpha): Arhgdia<tm1Ytk>/Arhgdia<tm1Ytk> PMID:10498891
- Myh9 (myosin, heavy polypeptide 9, non-muscle): Myh9<tm1.1Mjk>/Myh9<tm1.1Mjk> PMID:21908426; Myh9<tm7.1Rsad>/Myh9<+> PMID:21908426; Myh9<tm7.1Rsad>/Myh9<tm7.1Rsad> PMID:21908426; 2 more
- Tnfaip2 (tumor necrosis factor, alpha-induced protein 2): Tnfaip2<tm1.1Ohno>/Tnfaip2<tm1.1Ohno> PMID:33722931
- Col4a3 (collagen, type IV, alpha 3): Col4a3<tm1Jhm>/Col4a3<tm1Jhm> PMID:24262794; Col4a3<tm1Dec>/Col4a3<tm1Dec> PMID:20197625
- Prkdc (protein kinase, DNA activated, catalytic polypeptide): Prkdc<dxnph>/Prkdc<dxnph> PMID:15699352
- Ptgs2 (prostaglandin-endoperoxide synthase 2): Ptgs2<tm1Unc>/Ptgs2<tm1Unc> PMID:8521477; Ptgs2<tm1Jed>/Ptgs2<tm1Jed> PMID:11115063; Ptgs2<tm1.1Fun>/Ptgs2<tm1.1Fun> PMID:16732282; 2 more
- Dkc1 (dyskeratosis congenita 1, dyskerin): Dkc1<tm1Ppp>/Y PMID:12522253
- Mtss1 (MTSS I-BAR domain containing 1): Mtss1<tm1Pla>/Mtss1<tm1Pla> PMID:21406566
- Myo1e (myosin IE): Myo1e<tm1.1Flv>/Myo1e<tm1.1Flv> PMID:19005011; Myo1e<tm1.1Flv>/Myo1e<tm1.1Flv> PMID:22811491
- Ins2 (insulin II): Ins2<Akita>/Ins2<Akita> PMID:22297672; Ins2<Akita>/Ins2<+> PMID:22297672
- Tal1 (T cell acute lymphocytic leukemia 1): Tal1<Hpt>/Tal1<+> PMID:1836514
- Hmox1 (heme oxygenase 1): Hmox1<tm1Poss>/Hmox1<tm1Poss> PMID:9380735
- Abca1 (ATP-binding cassette, sub-family A member 1): Abca1<tm1Wpfl>/Abca1<tm1Wpfl> PMID:10980140
- Grm1 (glutamate receptor, metabotropic 1): Grm1<crv4>/Grm1<crv4> PMID:21356376
- Ermp1 (endoplasmic reticulum metallopeptidase 1): Ermp1<em1Gjom>/Ermp1<+> PMID:39873175
- Glis2 (GLIS family zinc finger 2): Glis2<tm1Amj>/Glis2<tm1Amj> PMID:18227149
